Disease: complement component 5 deficiency
Species: Xenopus laevis
Database: Alliance of Genome Resources disease annotations
Description: A complement deficiency that is characterized by susceptibility to recurrent bacterial infections especially to infections of enveloped organisms, and has material basis in mutation in the complement component 5 (C5) gene on chromosome 9q33.2 that encodes the fifth component of complenent, a part of the innate immune system.
Identifier: DOID:8158
Synonyms: C5D; C5 deficiency; dysfunction of the fifth component of complement (C5); Leiner disease
Parent terms: is a complement deficiency
Evidence codes: IEA electronic annotation

Associated genes (1):
- c5.L (complement C5 L homeolog): implicated via orthology, IEA based on C5 (Hsa)
